Organism: Homo sapiens
Source: miEAA, miRWalk GO mature

microRNAs (30):
- hsa-let-7a-5p
- hsa-let-7b-5p
- hsa-miR-1-3p
- hsa-miR-103a-3p
- hsa-miR-124-3p
- hsa-miR-128-3p
- hsa-miR-1296-5p
- hsa-miR-133a-3p
- hsa-miR-133b
- hsa-miR-16-5p
- hsa-miR-186-5p
- hsa-miR-192-5p
- hsa-miR-205-5p
- hsa-miR-21-5p
- hsa-miR-211-5p
- hsa-miR-215-5p
- hsa-miR-23b-3p
- hsa-miR-24-3p
- hsa-miR-26a-5p
- hsa-miR-26b-5p
- hsa-miR-30a-5p
- hsa-miR-30c-5p
- hsa-miR-335-5p
- hsa-miR-34a-5p
- hsa-miR-423-5p
- hsa-miR-590-3p
- hsa-miR-615-3p
- hsa-miR-7-5p
- hsa-miR-98-5p
- hsa-miR-99a-5p

microRNA set: GO0042391 regulation of membrane potential
